Organism: Canis lupus familiaris
Source: Gene Ontology annotations
Aspect: biological process
Evidence codes: IEA electronic annotation

Genes annotated directly (1):
- GSK3B (glycogen synthase kinase 3 beta): involved in, IEA

GO term: negative regulation of mesenchymal stem cell differentiation
Any process that stops, prevents or reduces the frequency, rate or extent of mesenchymal stem cell differentiation.
Identifier: GO:2000740
Parent terms: is a negative regulation of stem cell differentiation; is a regulation of mesenchymal stem cell differentiation
Regulates: negatively regulates mesenchymal stem cell differentiation
